Organism: Bos taurus
Source: Gene Ontology annotations
Aspect: molecular function
Evidence codes: IEA electronic annotation

Genes annotated directly (1):
- MAP3K13: enables, IEA

GO term: IkappaB kinase complex binding
Binding to a IkappaB kinase complex.
Identifier: GO:0106137
Parent terms: is a protein-containing complex binding
